Organism: Sus scrofa
Source: Gene Ontology annotations
Aspect: molecular function
Evidence codes: IEA electronic annotation

Genes annotated directly (3):
- LCK (LCK proto-oncogene, Src family tyrosine kinase): enables, IEA
- EPS8L1 (EPS8 signaling adaptor L1): enables, IEA
- STOML2 (stomatin like 2): enables, IEA

GO term: T cell receptor binding
Binding to a T cell receptor, the antigen-recognizing receptor on the surface of T cells.
Identifier: GO:0042608
Synonyms: T lymphocyte receptor binding; T-cell receptor binding; T-lymphocyte receptor binding; TCR binding
Parent terms: is a signaling receptor binding; is a protein-containing complex binding
